# Tead4 (TEA domain family member 4)

Organism: Mus musculus
Source: RegNetwork

Targets (12):
Ccn2, Med1, Ncoa3, Ncoa6, Rxra, Smarcd3, Tbl1xr1, Tbx21, Tead3, Tgs1, Wwtr1, Yap1
